# NIPBL (NIPBL cohesin loading factor) (part 7 of 7)

Organism: Homo sapiens
Source: GTRD 20.06
Method: at least one ChIP-seq meta-cluster of the factor in the promoter, -1000 to +100 bp from the transcription start site

Bound genes, continued:
ATG4C, ABHD2, ENSG00000214796, ENSG00000255144, PON3, AL390760.1, AC006026.3, PDE6D, ZNF841, NFKBIL1, CERS2, CXCL2, MT-TL1, ZFAS1, ZNF350, ZFAND2B, LENG1, NIPSNAP2, AL451042.1, AP001372.1, ENSG00000267699, DDC-AS1, ZFTRAF1, PDCD2L, RNF114,
FZD2, BDNF, ENSG00000224899, MBP, FIRRE, WBP11, YDJC, NTF3, ACACB, RNU6-9, ENSG00000278963, EFCAB5, TRAJ28, TUBG1, ENSG00000258777, POLD2, MIR3199-2, SPATA12, IDS, TRABD, DCAKD, LAMB3, HECA, DNAJC12, LINC03014,
GPRC5A, CWF19L1, CST6, ENSG00000280022, IFIH1, PKNOX1, ENSG00000272104, MRS2, ENSG00000263307, ETV5, KIF3A, SH3RF1, CFAP36, FBXO22, ARID4A, RHOXF1-AS1, ENSG00000233476, HDAC5, AC005288.1, ESAM, HECW2, NME3, MIR6089, KRI1, MIMS1,
AC010761.2, CYP24A1, C10orf88, P2RX1, GET3, DPM1, HLA-DQA1, KIFBP, TLL1, SAMD13, CMPK1, CD163L1, MAPK6, PIK3R5-DT, SYCE1L, TRAM1, ADGRE3, KLC1, MPLKIP, FBL, RAD54B, TLE2, RACK1, MT-ND1, CAPRIN1,
VARS2, NAA50, CYB5R5, ZBTB12, ENSG00000246877, ERN1, FAABTP, ERI3, EPN2-AS1, WDR45B, ZNF213-AS1, HFE, SEZ6L2, NSMCE2, AC123595.1, GTF2H3, ZEB1, LRP10, CACFD1, MAP4K4, TAF11, ACAD8, GEMIN7, KLHL22, PCDHA10,
ENSG00000259424, LAMC1, MRLN, TGFBI, ENSG00000205794, PEMT, ABHD16A, TRIQK, MYO6, TTPAL, RAP1B, PIGS, TRAJ27, SNORD28, MED9, SDC4, RTL8C, ENSG00000279448, TPGS2, ENSG00000227036, FAM86C1P, MIR548V, PTPDC1, ENSG00000235944, ABCD2,
LSM1, TC2N, DYRK4, ZNF891, DAB2, ENSG00000240180, CARMIL3, PGM1, NPM3, TRAJ41, SREBF1, LUCAT1, STK38L, TRADD, PLTP, ZNF577, ZNF394, ZDHHC9, SH3TC2, GPM6A, RBM28, SNED1, RNU6-2, ENSG00000277066, ENSG00000271714,
GET1, LRBA, CDC42EP4, ATF7IP2, ENSG00000232603, AC015813.1, WDR31, ZNF692-DT, PPP4R1, MIR193A, ENSG00000267905, GRK3, GNG3, ENSG00000245904, SLC30A1, MIR1538, PAXIP1, ENSG00000237848, EVPL, LOC100131553, EIPR1, RPN2, HSPA4, TAF1, POLR1A,
FBXO34-AS1, AC015819.2, CCDC121, MEIS2, PHLDA1, NR4A1, TNFRSF10D, C1QL1, UAP1L1, CEP104, MIR3124, TLCD3B, RAD23A, RRAGB, SSNA1, NELFCD, H2AC21, BORCS7, LOC345471, C8orf44, MORN2, B4GALT7, PAK4, EPHA2, UVSSA,
RNU6ATAC24P, FLOT1, H2AC11, ENSG00000239465, SLC5A6, AMOT, ARL2BP, TERF1, RBMS2, INTS12, ABCD4, AL162591.2, SH3BP2, ATXN2, CEP85, AL158151.3, TFIP11-DT, CHD7, TMEM69, PNISR, NFKBIZ, ZNF436-AS1, NOP53, Z99774.1, RAB10,
RPL7L1, RUBCN, CCNT1, SEH1L, SGCE, TSC1, LINC01108, XPC, CCNB1, BTBD9, AC008443.4, RDXP1, PHACTR4, PPP2R3C, NSMCE4A, CMIP, AK2, AXDND1, GUSB, ENSG00000232944, RSL24D1, SLC35B4, CXADR, MAPK8IP2, MRPS12,
CD27-AS1, MLH3, CALHM5, HSD11B1-AS1, LOC124901355, RNA5SP48, IFNAR1, VGF, ENSG00000277502, RGS14, ANXA11, SMC1B, KPNA5, MYNN, GOLGA3, TPTE2-AS1, USP14, JMJD4, MTA1, ZNF263, EXOG, ACBD3, AKAP11, ENSG00000260213, RNA5SP60,
LRRC37A5P, RXRA, FOXP4, EIF4H, ENSG00000258728, DNAI1, SEL1L3, BRIX1, RRM2B, TDG, QPCTL, ZBTB18, MED15, PSPH, FOSL2, ENSG00000225642, IRF8, MTND5P11, FXYD2, KLK10, VLDLR, RNU6-1036P, AAGAB, GBA1, PPIL4,
CCDC66, DMAP1, EN2-DT, SKP2, LINC02098, ZNF639, SOX12, GCNT1, MXD1, NXPH4, LILRB4, POLR1F, STX8, OSCP1, CACNA1A, NTPCR, THUMPD3-AS1, AC010761.5, TIMM8A, AC011445.2, TMEM120A, PFDN2, AL732314.6, ENSG00000100101, ALKBH3,
RNU6-1111P, ENSG00000257252, SNRNP40, AL137060.3, ALKBH5, ENSG00000253553, SULF2, SWI5, GYS1, AL354707.1, RNU6-97P, VPS51, AL031432.3, GATA3, CCDC200, ERVK3-1, CDC14B, SEC1P, FASTK, SMG7-AS1, CD63-AS1, ENSG00000238266, HADH, BISPR, SIN3B,
EMG1, TEX41, AC051649.1, BTN2A3P, AC004160.1, EPB41, ST3GAL3, EIF2S3, DHTKD1, SEC11C, ADAM19, PTBP1, GAS2, H3C6, H2BC9, LETM2, HROB, NTF4, PIP5KL1, MKNK1, TADA1, LRGUK, TARS1, LOC124900210, SRP72,
ENSG00000257302, NME7, AZI2, LPGAT1-AS1, MIR378D2HG, DNAJC18, AL078581.3, TRIM72, CLTB, FAM111B, PPP1R12C, IGKJ2, TOMM20L, B3GALT9, RANBP17, ENSG00000227492, RNU7-60P, MTERF1, HPCAL4, AC078929.1, ENSG00000267314, HSPG2, SERPINB8, ZSCAN25, BBIP1,
ARHGAP22, ENSG00000268186, BHLHE22, MYL6B, QTRT2, ZNF276, CCDC88C-DT, ENSG00000250061, TOMM5, ENSG00000279259, AC016027.1, RPL24, ENSG00000283411, PAX8, ZNF710, HSPA1A, IMMP2L, PIP4K2A, YKT6, SDC1, ERICH1, LOC100130357, UBA52, PPP1R13L, AL360012.1,
NDOR1, ZNF790, TMEM91, RPL34P7, PIGV, H2BC18, H2BC4, ALAD, HID1, PTPN23-DT, RBBP8, LOC100128770, RNU6-387P, MIR3180-4, BAMBI, IL20RB, PAXIP1-DT, ZNF721, ZFYVE27, PRAG1, C4orf46, FAUP4, ENSG00000255835, ZNF236, MIR4674,
METRNL, RIMS2, ENSG00000170919, CDNF, LINC03126, LINC02032, PPP1R35, DGKD, MIR3945HG, LOC101929470, RERE, NDUFAF7, SLC35C1, LOC101928965, AC104823.1, LYPLA1, CFAP300, NUP160, DCAF8, TSNAX-DT, ZNF232-AS1, SNORA4, HOXC9, TMEM14A, CNTNAP1,
APOBEC3D, MARVELD1, SLAMF1, POMGNT1, KTI12, WDR87, MOCS1, ENSG00000186184, PARD3, PBLD, ZNF525, ENSG00000227543, RUFY1, DMAC2, ENSG00000258704, ENSG00000283269, LOC105371279, ENSG00000279689, RPRM, AL136360.2, ENSG00000223734, AC106052.1, ZC3H12C, CCDC125, NCAM1,
DDIAS, BRD1, HOTAIRM1, TOMM22, AC008438.2, AP001269.4, SLBP, AC012306.2, AL353597.1, TNFAIP8, SLF2, VN1R35P, BCAP29, DUBR, GNA13, DBNL, QRICH1, ENSG00000233705, SPIRE2, SPECC1-DT, ZCCHC4, VDAC1, MST1, LOC124904154, HNRNPD,
SLC43A1, FAM156A, NUBPL, ALKBH8, ZFP37, ENSG00000196741, SNORA73B, ENSG00000245468, CEP350, IFT38, BACH2, SGCG, CFAP298-TCP10L, ENSG00000280298, CDIPT, MAEA, RAD9B, AC002310.2, ANKRD55-AS1, SAMD11, STIL, ENSG00000267581, CHML, AL158207.2, CXXC4,
STRIP2, MRPL41, ANKRD50, LOC101929609, RAPGEF6, PCGF5, RTKN, AC087286.4, TLR1, MRPL46, ENSG00000267852, RPP30, KRABD5, HBE1, ENSG00000251301, TMEM18-DT, AC019131.1, NAA50P2, FAM163B, PSME3, BLOC1S1, GNG2, NUFIP1, LOC124901405, MOSPD1,
LSM14A, MTBP, CIRSR, ZBTB39, NPR3, ENSG00000282100, SCHIP1, FBXO46, MPV17L2, STT3A-AS1, CTDSP2, AC112491.1, HYOU1, MCM4, SASS6, ENSG00000228404, SEC24C, EPB41L4B, HERC6, CRTC2, AL078612.1, FSD1L, SPECC1, IRF9, ENSG00000269019,
LOC390846, SMAD3, VTI1B, CDKN2AIP, SCAT2, FAM174A, KRT7-AS, ENSG00000271991, AC009228.1, TSPAN12, TLCD4-RWDD3, LITATS1, ENSG00000261459, RN7SL337P, LINC02303, RNU6-993P, SOAT1, TCF4, OSGEPL1, AC092757.2, ENSG00000251015, ENSG00000283234, MPZ, SPC25, FXR1,
MLLT10, H2BC10, ENSG00000264663, ENSG00000224467, AC104123.1, INTS11, FKBP10, SCRT1, SLC20A2, APP, ENSG00000279576, BTN3A1, NMI, TMEM106B, ABLIM3, LMBR1, AC011450.1, CKB, NDFIP2, ENSG00000225741, ACSL6, MYG1, TMEM60, HLA-A, PLEKHA7,
TRGV7, MIR6819, ZNF641, ZNF687, ARHGAP29-AS1, CARD6, AC103876.1, AC055855.1, DYNLT1, EOLA1, DEAF1, CYSRT1, ANKRD17-DT, AF213884.3, ENSG00000272086, ZNF212, ENSG00000258743, QSOX1, ENSG00000236677, TRPC2, PRND, UBE2G1, SERTAD2, SELENOF, ELF3,
RNA5SP493, ENSG00000279565, DRAP1, AKR1C4, RPS17P7, CARNMT1, ENSG00000256028, HTR5A, RPUSD1, AL450468.2, TCTA, DYNC2I2, ING4, HLCS, ZNF428, REV3L, SNORD52, PSKH1, TCF7, ATAT1, ENSG00000224616, WDR11-DT, CCR1, ATP6V1A, THSD7A,
CMAHP, BRPF1, PFDN5, EBF1, AKIP1, TTF2, ENSG00000266929, ENSG00000272980, ENSG00000258048, ANKRD7, APPL2, ENSG00000214145, ENSG00000281656, DMPK, AC119396.1, LOC105370787, KCTD9, DPY19L2P3, VMA12, TTC39C, IRAK2, TIGD6, PRMT5, FCRLB, CAMK1D,
CCND3, GSTCD, AC090340.1, SLC35E1, LINC02909, PDZD9, CRYZ, PHF8, ENSG00000177337, ENSG00000226912, LSM11, NCS1, ENSG00000283528, IDUA, RPS6KL1, RNA5SP239, RPL37, ENSG00000256450, ENSG00000252804, ZNF431, LOC105370764, PEX11G, SLC25A15, COIL, RAPGEF2,
FAM218A, ENSG00000282988, ENSG00000250166, CRIM1-DT, UCA1, PLS1, PPP2R5C, OR5BR1P, LTO1, AL118558.3, MIR1302-5, AL031722.1, AC092068.1, CTPS1, POLE2, CCS, AC061709.2, CASP9, MAPK1IP1L, ALDH7A1, LINC00473, FOXD3-AS1, EPDR1, TRBVA, ZFP36,
MIR4638, SNORA75, IQCK, STIM1-AS1, AC006019.2, TRIP10, ENSG00000227671, SLC60A2-DT, ABCC12, RNF126, BMF, IL15, KIF27, ZNF816-ZNF321P, PALS2, OTUD4, TCTN3, ZNF804A, LARP1, LOC102723413, SUCLA2, ENKUR, ENSG00000262728, NTMT1, DENND10,
AC134043.2, ZNF267, SMPD4BP, AC009163.7, ENSG00000269054, SH3KBP1, TRAPPC13, ZSWIM4, JMJD1C, PSMG4, OASL2P, AC027801.1, HEMK1, ITM2C, TRIM11, LOXL2, CD28, COMMD4, NEAT1, BTN3A3, CDK7, RNVU1-27, AC245140.2, MNS1, ATP11A,
WDR76, CFAP69P1, IL31RA, PCBP3, DLG5, MRPL2, AGAP1, LINC03100, PHF21A, COL20A1, LINC01234, ENSG00000244510, TRAC, RPL27A, AC068831.6, AC020922.4, PRR14L, ZNF236-DT, CXorf66, AC012676.3, TGIF2, SLC8B1, BCDIN3D, CLEC7A, MCCC2,
ENSG00000229723, IRAG1-AS1, ENSG00000277922, FAM86C2P, FBRSL1, CCDC126, RBBP5, VASH1, ENSG00000249943, CCDC71, CLASP1, GBX2-AS1, AC091133.3, FBXL20, ATP6V1B2, ENSG00000226756, PARL, LINC02739, SNRPA1, RAB17-DT, HAUS5, RPS19, TBX6, DAZAP2, RPL37A,
HMCN1, CHAMP1, ABCG1, IGKJ5, ENSG00000217801, AC006449.2, PCNP, HELZ, KIF9, MMADHC-DT, AL355075.4, LYPD6, PHF7, ASGR1, LOC105372705, LOC124900275, ENSG00000264538, DGAT2-DT, AC008875.1, AC231533.1, ENSG00000261884, PLOD1, TNRC18, MIR4492, PSMA3-AS1,
SMPD3, TPBG, RSPO2, ENSG00000259115, HSD3B7, PRPF6, RHOF, MTCH2, RNF213-AS1, TXNL1P1, AC009309.1, TP53I3, PUM1, UBAP2, PAN3, ZC3H7B, TRIML2, MMS22L, SERPINB1, SRRM1, ENSG00000251526, RNU6-266P, CTNNA1, MKRN3, NLK,
ZC3HAV1, STKLD1, ZFYVE28, MAL2, ITGB8, AGA, MAPK9-DT, SERP1, RABGAP1L, CYB5R1, ENSG00000273724, LRRC34, LINC01053, ROGDI, LPXN, AC092117.1, SEC24A, PTCD2, RHNO1, RPS27, TPCN2, AGPAT4, PLEK, ABCB1, ZMYND15,
PEX14, RTCA, WDR75, CDK14, ARL15, AC005229.4, AC078850.2, IGHV3-71, MYD88, DZIP1L, CDHR3, UBE2I, ATP2C2, RBM12B-DT, MRPS6, GPR141, HAGH, TUBGCP2, HSP90AB1, VWDE, AC015911.3, SNX10, ALDH4A1, RNU1-15P, TRAPPC2,
LCOR, PRNP, ENSG00000228782, ENSG00000214999, ZNG1A, ELP1, ZFP36L1, AL357127.1, HECTD4, GMNC, H2AC13, ENSG00000259827, G2E3, CHST10, ARL6IP4, ANKRD13D, SOD2, ZNF584, LIMK2, COG2, FBXL13, RCBTB2, KRT222, FKRP, HPD,
SYT11, SELENOW, ENSG00000220804, FRG1-DT, ELFN1-AS1, CIC, TMSB10, DPP4, ENSG00000279476, ENSG00000280161, ENSG00000159239, AL024497.1, SNX19, GINS2, PTPN1, TBC1D30, RNU6-218P, SETMAR, HCN3, REXO4, DDX11, ANKRD27, CNN3, MIR4458HG, ZNF77,
TWNK, PPT2-EGFL8, AL109976.1, TMEM33, PHB1P9, ZNF565, ENSG00000226659, ABHD8, ENSG00000203804, IL7, ENSG00000252192, CCDC107, LINC02908, AC009511.2, CCNJL, LAMTOR4, ANKRD53, AP000892.1, ENTR1, POLR3A, ENSG00000280339, NUMBL, SLAIN2, AC026803.2, NLRX1,
NUP93-DT, ESCO1, TMEM167B, AC006076.1, SPTBN4, FOXRED2, MIR4538, EN2, CRTC3-AS1, DCP1B, FAM185A, PSMC6, LYRM7, LOC124900339, DDX10, NDUFS2, ENSG00000257953, PSAP, ENSG00000236447, ARHGAP25, CTHRC1, ENSG00000246560, ENSG00000231398, MIPOL1, ZNF574,
RNU6-1061P, ITPA, ZC3H12A, HGSNAT, RFC1, ELP6, COX18, GMFG, ENSG00000255823, ENSG00000236360, PITPNM2, CFAP74, DBF4, AC104662.2, ENSG00000257921, FBXW7, ENSG00000228485, AC073263.2, GRWD1, AC011815.1, HNRNPMP1, PRKCH, PGS1, TRIB1, ENSG00000269419,
GALNT2, PCDHB14, SOAT2, LDC1P, RNASEK-C17orf49, ENSG00000280367, ZNF623, GADD45B, ZPR1, MIR4435-2HG, ETFB, MFSD12, BUB1B, UBA6, GJB3, INTS7, LHX4, COPS9, VWA3A, NME5, AL512488.1, LOC100422225, AC131235.3, ENSG00000260352, ENSG00000166272,
ENSG00000273106, TAF7, SKA2, FAU, TRMU, RNPEP, ATP9B, LINC02392, FHIT, IQCE, EML2, LONRF2, ENSG00000239445, ENSG00000267750, RNU6-431P, TMEM183A, H4C12, ASL, CYTH4, ECH1, EMC10, CBX8, CNOT11, MVK, ENSG00000259080,
KLC2, ENSG00000271380, SLC17A9, HCFC1R1, RAD51AP1, SLC1A4, ENSG00000234614, SPIRE1, RBM47, PTOV1-AS1, LINC01315, RABL6, AGK-DT, RPL31P48, CRADD, ENSG00000279416, KRTAP2-3, UBN1, RNU2-60P, GLYCTK, HPSE, ENSG00000111850, AC116351.2, DPM2, SLC61A1,
TMPO, ELP3, ZSCAN29, LRRC8E, RNU1-1, ENSG00000283263, ELAC1, NEK8, TYMP, SCP2, SESN1, HPRT1, TGIF1, AC092119.3, LINC02352, NPIPB2, DYNLL2-DT, ENSG00000237879, MIR145, TMEM259, RPS12P17, HPS1, SHROOM3, ANKRD13C, AC023906.3,
CUL9, METTL1, AL359922.2, RFESD, ENSG00000233482, TMEM203, SPA17, ACTR3, KIF18A, ZNF644, IGHV4-34, ENSG00000280152, LOC124902439, MICALL1, ENSG00000274547, RAET1E, ENSG00000267002, CCDC61, ENSG00000225530, SYT10, ENSG00000257155, ENSG00000227666, EIF2AK3, TMEM117, VPS45,
AL583722.2, FAM66B, PMEL, HSF2BP, ENSG00000251187, DUSP19, CD53, MAX, PMP22, ENSG00000223620, GFM1, ENSG00000260018, RHOBTB2-AS1, RBP1, CMTR2, TM7SF3, ZNF436, CROT, DDB2, SPACA5, SLC35D4, CCL4, HSD17B1-AS1, LOC105373496, RPS6KA2,
ZSCAN32, DTX4, MAN2C1, ZNF658, RPS27AP12, AGAP2, LINC01145, DDX42, LYRM1, MARCHF10, CSTB, FGD2, STX2, OR4M1, AHCYP7, ASAP2, H3P30, SPECC1L, NUTF2, CPLX2, LASP1, GPR39, TEPSIN, PARP9, MAP1LC3B2,
ENSG00000176124, DNAH17, AC026458.2, SEC62, MAP4K3-DT, NT5M, ENSG00000235151, AP000757.2, ATP8A1, GSDMB, EBPL, BLVRA, XRCC4, ENSG00000250634, PRDM11, GVQW3, UBQLN4, BOLA3, ENSG00000263884, SGO1, ENSG00000251588, TSPAN3, ENSG00000280046, GRINA, TIGD5,
CCL17, XRCC2, COX11, AK1, AC103591.3, TNK1, RNF113A, DHDH, ENSG00000254275, NME4, CNOT8, TPT1, TWF2-DT, UPF2, ENSG00000271048, USP42, ENSG00000279631, ZFP1, DAPK3, PPM1B, SHISA5, MIR5009, PTPRK, SOS1, FBRS,
ENSG00000235021, C10orf67, SLC4A3, P3H1, ZNF66, ENSG00000277948, FAM219B, TCP1, GAD1, SLC16A4, JAK2, ING2, GRIFIN, SF3B2, ARMH4, EEF1D, TINAGL1, MAOA, TRAPPC5, TLNRD1, FAM13A, OR10Z1, DIXDC1, CCDC39-AS1, SAP130,
TRAK1, MC5R, RAB20, U47924.2, ADSS1, PDXDC1, APTR, MAVS, MIR181A1, TAGAP-AS1, SMTNL2, FAM120AOS, ADA2, MTFMT, ENSG00000223470, CEP55, PCDH7, ANKFY1, MRPS30-DT, PPIL3, RNU6-653P, SART1, YBX1, GABBR1, TCERG1,
ENSG00000236527, SH3BGRL3, ENSG00000227725, BAIAP3, CRIP2, POLR2F, SMYD5, ZNF75D, ATP6V1F, SPATA24, RAB6C, AL050403.2, HBS1L, AC068025.1, AC024267.3, CPS1, ZNF234, RHBDD3, ENSG00000258311, VMA22, RUVBL1-AS1, RFX5-AS1, AC062004.1, ENSG00000233509, OR5AC4P,
ZNF761, POU2F2, AP1S1, YOD1, FBXL5, ENOX2, EMP1, CDK5RAP1, PRORP, GPR157, MIR4513, CHLSN, MT-TT, SRRM2-AS1, GMIP, IGHJ6, GLYATL1P1, ENTPD2, RSPH4A, MIR638, DAPK1, RHEB, TRIM15, ZC3H10, TP53I11,
SPIN2B, AL157387.1, BICDL1, PLXNB1, AL512625.2, LOC644456, LINC00652, FAM169A, SEPTIN2, TOP2A, GALE, AL392172.1, BAZ1A-AS1, NRGN, SRSF10, MFSD8, GGACT, ENSG00000255093, AC009097.4, VPS29, ARHGDIB, ZNF747-DT, TTC22, ENSG00000272438, FAM220A,
CRIM1, VWA8, RN7SL774P, HERPUD1, SYF2, ENSG00000259054, GPR87, PATZ1, RNU1-5P, BIN3, IGSF11, ENSG00000229291, PPP1R21, ZNF395, TMA16, ENSG00000257664, ARL16, PARD6G, ZNF365, FANCG, GATAD2B, DRG1, ENSG00000253395, HINT1, PET100,
ZNF223, RPS6, PACSIN2, LY86, AC007881.2, SLC31A2, ENSG00000188280, ATF3, TMTC3, STIM2, MYCBP2-AS1, NDC1, MIR3659HG, ENSG00000270024, HSD11B2, FTH1P10, CCNE1, PKD2, NUDT16-DT, LMF1, TNRC6A, SIRAL1, PRR12, PDXP, SC5D,
RNF103, UHMK1, RTN4, FLVCR1, HPX, CRNKL1, SREK1IP1, UXS1, HIF1A-AS3, THOC3, RPS6KB2, KATNBL1, SLC35A1, ARL1, BNIP3, AC108751.4, ENSG00000261420, LOC112268018, MS4A6A, DMAC1, ZBTB7B, PRIMPOL, CLCN6, RDUR, ACVR2B,
LOC105377853, ENSG00000256825, CSTF2, AP003031.1, TBX18, RPL27, AC007938.1, ENSG00000245281, PPP1R42, BCL2L13, CALU, GGH, TRPC1, STAG3L3, MESTP3, ANAPC15, FUS, DARS1-AS1, LINC03009, AC105105.1, MT-ND4, PITPNM1, SRPRB, ENSG00000253273, ELOA-AS1,
USP25, AL161756.1, DISP2, FRG1HP, TTC4, ENSG00000268870, UBE2H, LOC100506235, SRPX2, ADAMTSL4, ENSG00000247699, ANKRD36B, ENSG00000258540, ARPIN-AP3S2, LRRC28, MAP4K2, GCN1, ZBED8L, GALNT18, GRK5, LOC105372480, USP21, SPCS1, IP6K2, MAP3K5,
FBXW11, RPL23A, NIN, PIBF1, MRPL48, ATP2C1, PCIF1, ENSG00000204860, SLC66A3, MCPH1-DT, GJA3, EEF1AKMT3, AP001042.2, INTS10, DNMT3A, ALG12, IRF2, LOC124903031, HYKK, LINC00680, ENSG00000273331, AC010319.3, MORC2, ENSG00000257303, NBR1,
ENSG00000239969, TFB1M, RNU7-27P, TNFSF14, ENSG00000225183, ENSG00000245910, ENSG00000258168, C3orf52, LRRC41, NCOR1, RERGL, SELENOK, C17orf67, GBP4, HEATR5B, AGRN, PTTG3P, ADAM18, SLC2A1-DT, PALS1, ENSG00000277496, ENSG00000254552, ATP5F1B, MAN1C1, MAK16,
RAB11A, TRAV13-1, POLR3C, TNFRSF17, LINC01852, RN7SL306P, YRDC, IFI30, DNLZ, MRPS17, SNHG1, TBC1D8B, F11R, ENSG00000254455, SEC61A1, FNDC3A, RHOQ, TRMT13, MCRIP1, UBE4B, ENSG00000271315, ZZEF1, PRSS35, DOT1L, LAMA5,
NRCAM, ENSG00000229294, EMG1-1, RNU6ATAC, CORO6, AMOTL1, ZNF444, AC079949.1, SUGT1P4-STRA6LP-CCDC180, SAMD10, LMAN1L, ENSG00000249494, METTL5, RNF207, EIF4A1, ENSG00000268107, MSI2, RNU6-1327P, LOC105370047, AP2A1, TUBA4B, BCL10, AC023300.1, TMEM72-AS1, UQCC6,
CYP2C23P, SSBP2, SEC23A, MIR4634, AL139246.5, ENSG00000258881, SOWAHD, UGT8, GGA2, TPP1, PSMB3, NFX1, POLR1C, PHACTR1, FAM221B, IGLV1-51, ENSG00000267321, LINC00426, LINC02288, SNX13, ZNF503, PREX2, ENSG00000255104, MRM2, LANCL1,
ANO10, DDX56, DHRS4-AS1, ENSG00000282996, TMBIM4, CACTIN-AS1, TMEM138, ZNF594-DT, NSMF, MTRES1, RFT1, MED26, MFF-DT, ACACA, AL031665.2, NDUFB6, SSBL6P, PLA2G4E-AS1, PIAS1, PIK3R1, LINC01278, AFF4-DT, PLD1, PSMD2, DGKE,
TMCC2, ENSG00000151611, SYT7, PRR11, ITFG2-AS1, TRIM28, ELL3, ENSG00000205754, DNAJC3, CISD3, ETHE1, NVL, LOC107986277, ENHO, ERI1, HAPSTR1, NPRL3, MAPKAPK5, RNU6-1136P, ZNF620, RFFL, SLC31A1, DIRC3, ZNF385B, TEAD4,
GBA2, ITGB1, RNU6-373P, ADRA2C, ENSG00000215447, AC106795.3, NPHP3, CCDC83, MRPS31P5, HIP1, EBP, IPO5, LOC101929536, TNFRSF10A, BEND4, ZNF398, SF3B4, ENSG00000268400, C11orf98P3, PNMA8C, ROCK1, MICOS10, RPL30P12, AL391069.3, MYO9B,
TM2D2, MAP4, UROS, RPRD1B, SCG5, DDX49, PRRT2, KIF26A, TYW2, STAM-DT, ZWILCH, PAFAH1B3, GOLGB1, ULBP2, MINCR, HSD17B7, SAMD4A, MIR4795, ENSG00000272693, LOC112268270, MIR3155A, ADAM9, LOC105370921, ENSG00000271741, TMEM182,
PHB2, RPL7P40, MGRN1, ENSG00000224565, VCPIP1, KRT19, IRF4, RPS15P2, FAT3, ARMC9, ENSG00000230185, RALGPS1, AL512506.1, C1orf50, RPL32P23, PAX5, MFAP3, ENSG00000279962, EMC6, CKAP2, ENSG00000277599, C8orf58, FAM151B-DT, ENSG00000267334, SPACA9,
TMEM86A, SNORA44, RBM18, PIGZ, PLXNC1, PRKAR2A-AS1, FBXL6, SNORD26, TSEN2, ALMS1, ENSG00000279539, ADAMTS14, HNRNPH2, RAD51B, OIP5, NDUFA9, TMTC4, ETF1, RNU6-221P, RASGRP3, EFCAB7, NDEL1, RUSC1-AS1, MAMLD1, TACC2,
PTPRO, BMS1P4, ENSG00000228639, PTPRZ1, AL139280.1, ZNF254, ZNF701, POC1B-GALNT4, AFF1, TRAF3IP3, ENSG00000280893, ENSG00000237158, AP006621.1, DIS3L, DCXR-DT, PISD, UBA6-DT, NOB1, LOC105371734, U62631.1, NUFIP2, ATP6V1E2, YWHAG, ZBED6, PHF20,
UBE2E2-DT, LOC127814295, SLC38A9, IGLV6-57, RASSF8, UBC, ABHD14A, CKLF-CMTM1, CAPN10-DT, SFPQ, CAB39, ORAI3, UBE2D4, ALKBH1, HYCC2, CARD8, ENSG00000248101, REC8, PDLIM3, ENSG00000250938, ENSG00000169093, RNU6-494P, UBB, IGHM, TNFRSF12A,
SARNP, SHPK, LINC02363, AC117394.2, DYNC2LI1, ARL4D, RNASE6, GTF2H1, TEX261, MISP, UBAC2-AS1, HSD52, THNSL1, ZC3H18, ODC1, KCTD19, RBBP7, CKS2, DDIT3, ACTA2-AS1, TBCD, CCDC97, TRAJ7, ZSCAN16-AS1, SLC5A3,
AL163953.1, LIG3, ZBTB38, ZNF268, STARD7, UBN2, CIAO2A, DPH6, ENSG00000255051, COL16A1, METTL2A, MELK, ZRANB3, POLDIP3, LINC02823, DUSP13B, ENSG00000239899, BTG2-DT, EXOSC9, AC116366.1, LOC101929270, ENSG00000264668, NISCH, MIR6130, TRAV33,
LHPP, INKA1, RALGAPA2, CTBP2, VN1R83P, ENSG00000227008, SNAP29, ZNF507, TP73, TET2, ARL17B, FHIP1B, ENSG00000261886, CDA, ENSG00000279155, TOMM20, TXNL4A, AL160004.1, ENSG00000270753, RPLP0, LPAR3, PLCB3, FRG1, FAM174A-DT, HACE1,
POLR2G, ENSG00000238221, MPIG6B, TMEM242, HYAL2, MRPL20, AC008063.2, MIR3912, AC093865.1, ANKS1A, ENSG00000253217, PTCD1, AL139412.1, CELSR1, RMP24, HMG20B, TBC1D10A, MIF4GD-DT, FBXO15, MED21, SP140L, KCNIP2, ATP1A3, EPHB6, HM13-AS1,
COQ6, GNPTG, ZBTB9, ZCRB1, NBPF12, TANC1, FO704657.1, GABPB1, CRACR2B, AL590666.1, COX7B, AC067930.1, POM121C, HRCT1, DDX21, LOC101927687, UBE2D2, UTP14A, LINC01833, CD2, ASPH, EIF3A, MBOAT7, KNTC1, ORC6,
DHX34, ENSG00000233108, FKBP4, COPRS, FRMD5, CBFA2T3, PDCD6, MIR4434, SRPK1, ENSG00000233203, MOSPD2, SNHG8, ENSG00000260430, MSANTD4, TTC5, ENSG00000254941, SPATS2L, NDUFB4P1, CAVIN3, TUBA4A, BET1, LRRC61, STX18-AS1, SVIL, AC097532.2,
PCDHB15, SH2B2, TDRKH-AS1, GCAT, CFAP54, BMP4, DUT, AL356441.1, PDE4B, AC008522.1, ACADM, THOC6, AL353801.3, NUP133, ENSG00000257520, DMTF1, DCTN2, CLCF1, AC009248.2, YPEL2, HES6, PCDHA13, PSPC1, LINC00877, ZNF764,
FRMD6-AS1, CDON, SLC39A3, NME6, ZNF324B, PLAGL1, C20orf204, KRT10-AS1, ATP13A1, KITLG, TRIO, PELATON, SNX5, MERTK, IRS1, MFF, SOCS5, COX5A, AC093849.1, ENSG00000246982, CSH2, NUDT21, TG, OR56B4, EPB41L5,
GLIPR1L1, IBA57-DT, H4C2, TRBD1, ENSG00000250910, ENSG00000229213, OGFOD3, SYNJ2BP, CD2AP, OR2AJ1, MIR3181, CEP57, Metazoa_SRP, LINC02424, GNB5, ENSG00000165121, METTL17, VPS16, AANAT, SLU7, BNIP3L, KRABD3, ANO8, LACTB2-AS1, PRRC2A,
RPS20P28, ISOC1, ENSG00000258017, CHMP2B, NTRK1, SUGCT, MFN2, NGDN, BBX, CLDN14-AS1, VAPB, TACSTD2, PTPRE, CTSB, WDR25, SNORD93, TTC21B, HSPA1B, MCC, LRRC8C-DT, R3HDM1, RSBN1, KLRK1, TRIM13, NSRP1,
LINC01121, H2AX, CASTOR3P, TAFA2, NAA16, FAM187A, POTEF, ENSG00000267280, BCAS3, PRDM16-DT, ARID1A, SERAC1, OTULIN, JMY, AP4M1, FNTA, HACD3, TMEM37, IFT70B, ENSG00000227540, KAT2A, SDR39U1, IDNK, MRPS14, EFCAB13,
ENSG00000188223, DPY19L3, AC090617.1, GALC, ENSG00000272172, CCDC57, RN7SL784P, NFATC1, MXRA7, ENSG00000279641, ENSG00000235790, IVNS1ABP, SPMAP2L, AC025048.1, SENP8, DDX60, ST8SIA4, AC005759.1, AC016747.3, NDUFS7, HIF1AN, MFSD2A, ENSG00000247570, LINC00460, USP24,
AL662844.4, CFAP410, RNU6-1195P, IRAK1, GFM2, ANKLE1, PACRG, PCMTD2, LINC02230, DDX39A, NEK4, SYN1, ITGA6, LMBRD1, TRIM24, C11orf91, TREX1, PEA15, PYGL, NSG2, ING5, PRPF31, ENSG00000272762, RTN4RL1, CLPP,
SEMA3A, CBR3-AS1, RPS19P6, FBXO25, PSME2, STMN1, ENSG00000259522, TRAF2, RNU1-78P, RPL34P21, MME, H3-3B, TWSG1-DT, CAMK4, TIMELESS, ENSG00000280217, AC010547.2, ANXA4, PCDHGA10, SMURF1, SLC66A1, AKAP1, ATP8B3, ENSG00000231942, NAALADL2,
SENP2, HDAC6, MMS19, ENSG00000234494, APBA2, KAT6B, AL354892.1, COA1, FAM241B, ORC4, GTF3C2-AS2, CDC23, TNFRSF8, NOC3L, INSIG1-DT, MZF1, ENSG00000245694, ME1, ENSG00000214266, ARHGAP4, VDAC3, GNGT2, TSHZ2, RBM48, SLC22A4,
MED23, ENSG00000225513, FAM227B, MIR4493, CT62, ZFR, MDM2, AL358472.4, ENSG00000267477, CELSR3, ENSG00000224416, HGFAC, GTF2IP12, VCP, CHEK1, ENSG00000250222, NBEAP2, TERF2, SPTSSA, N4BP2, CRTC1, ATRX, ENSG00000141979, BRD3, MAN1A2,
LOC100420430, SLC9A9, SMIM15, MCM10, GHDC, CDCA8, GATC, FAM111A, NDUFA6-DT, C4orf51, IGLV2-14, SLC39A10, ZSCAN12, CCR5, AC145207.7, LOC105372295, MIB2, FKBP1A, ENSG00000279407, SENP6, KBTBD8, TRAPPC6B, TARS2, NCEH1, OAS3,
CASP7, SLC27A3, CD109, EPN3, YARS2, ECT2, AP001267.1, RUNX2, ARID3A, EEFSEC, MAHAC, ENSG00000257531, PARP8, PLPP5, AVEN, DKK1, ATAD3B, ENSG00000251436, AK4, KRT18P66, GPATCH4, CHRM1, KCNC3, ENSG00000105793, NDUFB1,
LOC124900375, LIMK1, SPAG17, SLC6A17, CDKN1C, LRRCC1, SRD5A3, CTU2, ENSG00000279819, AC005381.1, REL, RRP15, ENSG00000237451, TAOK1, C19orf73, MYBPHL, MIR5588, ZNF84, GLUD1, XYLT2, TSLIG3B, MSL2, HTR3E, RNU6-491P, PDE4D-AS1,
AC024575.1, EGR3, KIAA1191P1, DECR1, LINC00857, LOC105369147, CCZ1B, RPLP2, FICD, RNU2-15P, FBXO38, NEDD4L, EPM2A-DT, CANX, FYRD1, AL008718.2, TUSC3, INSM1, SNHG32, PSMB10, ABCA1, GCDH, AC139718.2, OST4, AC087289.2,
NEK1, TULP4, DDX25, KIF15, ZNF25-DT, AIRIM, RAB21, ZAR1L, AL365184.1, COX6A1, COA7, LINC02963, DOK4, ENSG00000264488, RPS10, OAZ1, CASTOR1, ACTR3-AS1, PRKCE, CEP44, AL392023.2, SCO1, DYNLT2B, ANGPTL4, CNOT6,
SIRT7, LSM7, NUDT18, MALRD1, AC008280.3, CCDC6, RINT1, RPSAP31, ENSG00000256073, VPS36
